# spindle localization (GO:0051653)

Organism: Drosophila melanogaster
Source: FlyEnrichr library GO Biological Process GeneRIF
Set type: genes linked to the term through PubMed papers that mention both

Genes (12):
- 192347
- dlg1 (discs large 1)
- eIF1A (eukaryotic translation initiation factor 1A)
- grk (gurken)
- IKKepsilon (I-kappaB kinase epsilon)
- pav (pavarotti)
- pins (partner of inscuteable)
- sbr (small bristles)
- spn-B (spindle B)
- spn-E (spindle E)
- spn-F (spn-F)
- tum (tumbleweed)
